Organism: Bos taurus
Source: Gene Ontology annotations
Aspect: cellular component
Evidence codes: IBA biological aspect of ancestor; IEA electronic annotation; IPI physical interaction; ISS sequence or structural similarity

Genes annotated directly (2):
- FNTA (farnesyltransferase, CAAX box, subunit alpha): part of, IPI PMID:7651144; IEA; ISS; IBA
- PGGT1B: part of, IPI PMID:7651144; IEA; ISS; IBA

GO term: CAAX-protein geranylgeranyltransferase complex
A heterodimeric enzyme, composed of an alpha and a beta subunit. Participates in the post-translational C-terminal modification of several small GTPases, allowing their targeting to the membrane.
Identifier: GO:0005953
Parent terms: is a intracellular protein-containing complex; is a transferase complex
